Organism: Danio rerio
Source: Gene Ontology annotations
Aspect: molecular function
Evidence codes: IDA direct assay

Genes annotated directly (1):
- taar13c: enables, IDA PMID:24218586

Further genes annotated to more specific terms (91):
adra1aa adra1ab adra1ba adra1d adra2a adra2c adra2da adra2db adrb2b adrb3a adrb3b chrm1a chrm2b chrm3a chrm3b chrm4a chrm4b chrm5a chrm5b drd1a drd2l drd3 drd4-rs drd4a drd5a
drd5b drd6b drd7 hrh2a htr1aa htr1fa htr1fb htr2aa htr2ab htr2cl1 htr2cl2 htr4 htr5aa htr6 htr7a htr7b htr7c htr7d or90b1 or90e2 si:ch211-139n6.11 si:ch211-238p8.31 si:ch211-238p8.35 si:dkey-247m21.3 taar10
taar10a taar10b taar10c taar10d taar12a taar12c taar12e taar12g taar12h taar12i taar12j taar12m taar13b taar14b taar14d taar14e taar14f taar14g taar14h taar14j taar14l taar15 taar16f taar16g taar19a
taar19b taar19d taar19h taar19j taar19l taar19m taar19o taar19p taar19q taar19r taar19s taar19u taar1b taar20b taar20c1 taar20q

GO term: G protein-coupled amine receptor activity
Combining with an extracellular amine and transmitting the signal across the membrane by activating an associated G-protein; promotes the exchange of GDP for GTP on the alpha subunit of a heterotrimeric G-protein complex.
Identifier: GO:0008227
Synonyms: amine receptor activity, G-protein coupled; G-protein coupled amine receptor activity
Parent terms: is a G protein-coupled receptor activity
Child terms with annotated genes: trace-amine receptor activity (45); adrenergic receptor activity (30); histamine receptor activity (1); G protein-coupled serotonin receptor activity (19); G protein-coupled acetylcholine receptor activity (8); 2-phenylethylamine receptor activity (1)
